cellular developmental process
Aspergillus nidulans FGSC A4, Gene Ontology annotations

A biological process whose specific outcome is the progression of a cell over time from an initial condition to a later condition.

Identifier: GO:0048869
Parent terms: is a cellular process; is a developmental process
Child terms with annotated genes: spore germination (14); cell differentiation (34); cell development (30)
Aspect: biological process
Evidence codes: IEA electronic annotation

Genes annotated directly (1):
- flbD (protein flbD): involved in, IEA

Further genes annotated to more specific terms (48):
abaA acnA AN6010 ANIA_00556 ANIA_00673 ANIA_01267 ANIA_01359 ANIA_01848 ANIA_01962 ANIA_02009 ANIA_02224 ANIA_02706 ANIA_02707 ANIA_03148 ANIA_03549 ANIA_03594 ANIA_04248 ANIA_04636 ANIA_04997 ANIA_05656 ANIA_05666 ANIA_06508 ANIA_07030 ANIA_07619 ANIA_08244
ANIA_08800 ANIA_10353 artA bimG camA cyaA flbC ganB grrA laeA MAT1 MAT2 mpkB nudA phiA pkaA prt1 rasA rsmA sar1 sur2 tcsA tubB
